# polyamine oxidase activity

Organism: Rattus norvegicus
Source: Gene Ontology annotations
Aspect: molecular function
Evidence codes: IDA direct assay; IEA electronic annotation; ISO sequence orthology

Catalysis of the oxidative degradation or interconversion of polyamines.

Genes annotated directly (2):
- Paox (polyamine oxidase): enables, IDA PMID:15541750; IDA PMID:23425626; IDA PMID:7560898; IEA; 1 more
- Smox (spermine oxidase): enables, IDA PMID:15541750; ISO

Identifier: GO:0046592
Parent terms: is a oxidoreductase activity, acting on the CH-NH group of donors, oxygen as acceptor
Child terms with annotated genes: spermine oxidase activity (1); N(1)-acetylpolyamine oxidase activity (1)
